DrugBank Drug Targets
Organism: Homo sapiens
Source: Harmonizome
Sets of proteins targeted by drugs by manual literature curation

## (2s)-Pyrrolidin-2-Ylmethylamine
Genes: DPP4

## OPC-14523
Genes: SLC6A4

## Osanetant
Genes: TACR3

## indane-5-sulfonamide
Genes: CA2

## Metixene
A thioxanthene that has formula C20H23NS. (Chemical Entities of Biological Interest Ontology, CHEBI_51024)
Genes: CHRM1, CHRM2, CHRM3, CHRM4, CHRM5

## (1S)-2-[(2S,5R)-2-(AMINOMETHYL)-5-PROP-1-YN-1-YLPYRROLIDIN-1-YL]-1-CYCLOPENTYL-2-OXOETHANAMINE
An acetylenic compound that has formula C15H25N3O. (Chemical Entities of Biological Interest Ontology, CHEBI_39637)
Genes: DPP4

## S-Hydroxycysteine
Genes: ACAT2, C3, GSTA1, GSTP1, PMP2

## Enoxaparin
Genes: F10, MPO, SERPINC1

## 9-DEAZAINOSINE-2',3'-O-ETHYLIDENEPHOSPHONATE
Genes: PNP

## 2-NAPHTHALENESULFONIC ACID
Genes: F2, PRSS1

## 4-Phenylbutylamine
Genes: PRSS1

## 3-Hydroxyhippuric acid
Genes: KYNU

## Aminosalicylic Acid
Genes: ALOX5, CHUK, MPO, PLA2G2E, PTGS2

## Tropicamide
Genes: CHRM1, CHRM2, CHRM3, CHRM4

## Picrotoxin
Genes: CYP1A1, GABRA1, GABRR1, GLRA2, GLRA3, GLUL

## Buformin
A biguanide that has formula C6H15N5. (Chemical Entities of Biological Interest Ontology, CHEBI_3209)
Genes: SLC22A1

## N-(3-AMINOPROPYL)-2-NITROBENZENAMINE
Genes: KAT2B

## Phensuximide
Genes: CYP2C19

## NPI 32101
Genes: CSF2RB

## tributylstannanyl
Genes: NCOA2, RXRA

## 3-Fluorotyrosine
A fluoroamino acid that has formula C9H10FNO3. (Chemical Entities of Biological Interest Ontology, CHEBI_32771)
Genes: SOD2

## Valsartan
Genes: AGTR1, ALB, CYP2C9, SLCO1B1, SLCO1B3

## UNDECA-3,7-DIENE-1,3,7,11-TETRACARBALDEHYDE
Genes: LYZ

## (3R)-N-(4-CHLOROPHENYL)-3-(HYDROXYMETHYL)-1,2,3,4-TETRAHYDROISOQUINOLINE-7-SULFONAMIDE
Genes: PNMT

## Trovafloxacin
Genes: TOP2A

## ADX-10061
Genes: CALY

## Tanaproget
Genes: PGR

## Ribavirin
A 1-ribosyltriazole that is the 1-ribofuranosyl derivative of 1,2,4-triazole-3-carboxamide. An inhibitor of HCV polymerase. (Chemical Entities of Biological Interest Ontology, CHEBI_63580)
Genes: ADK, ENPP1, IMPDH1, NT5C2, SLC28A3, SLC29A1

## Gliquidone
Genes: ABCC8, KCNJ8

## CRA_10655
Genes: PLAU, PRSS1

